Phenotype: chemical compound accumulation: increased (iron(2+))
Species: Saccharomyces cerevisiae S288C
Database: Saccharomyces Genome Database phenotype annotations
Parent terms: is a chemical compound accumulation: increased

Genes whose perturbation gives this phenotype (5):
- MMT2 (Mmt2p): overexpression, classical genetics, whole cell iron increased 2-3X, mitochondrial iron increased 5-7X PMID:9353309
- ISC1 (inositol phosphosphingolipid phospholipase): null, classical genetics PMID:29032057
- SMF3 (putative divalent metal ion transporter SMF3): null, classical genetics, increased iron accumulation in the vacuole PMID:17681937
- MMT1 (Mmt1p): overexpression, classical genetics, whole cell iron increased 2-3X, mitochondrial iron increased 5-7X PMID:9353309
- FRE6 (putative ferric-chelate reductase): null, classical genetics, increased iron accumulation in the vacuole PMID:17681937
